Organism: Mus musculus
Source: miEAA, GO Annotations indirect mature

microRNAs (126):
- mmu-let-7a-5p
- mmu-let-7b-5p
- mmu-let-7c-5p
- mmu-let-7d-5p
- mmu-let-7e-5p
- mmu-let-7f-5p
- mmu-let-7g-5p
- mmu-let-7i-5p
- mmu-miR-106a-5p
- mmu-miR-10a-5p
- mmu-miR-10b-5p
- mmu-miR-1195
- mmu-miR-1199-5p
- mmu-miR-122-5p
- mmu-miR-126a-3p
- mmu-miR-126a-5p
- mmu-miR-129-5p
- mmu-miR-134-5p
- mmu-miR-135a-2-3p
- mmu-miR-135a-5p
- mmu-miR-136-5p
- mmu-miR-138-5p
- mmu-miR-139-5p
- mmu-miR-142a-3p
- mmu-miR-149-5p
- mmu-miR-15a-5p
- mmu-miR-16-5p
- mmu-miR-17-5p
- mmu-miR-181a-5p
- mmu-miR-185-5p
- mmu-miR-1896
- mmu-miR-1943-5p
- mmu-miR-1961
- mmu-miR-199a-5p
- mmu-miR-19b-3p
- mmu-miR-200a-3p
- mmu-miR-200b-3p
- mmu-miR-202-3p
- mmu-miR-204-5p
- mmu-miR-20a-5p
- mmu-miR-211-5p
- mmu-miR-212-3p
- mmu-miR-216a-5p
- mmu-miR-216b-5p
- mmu-miR-24-3p
- mmu-miR-26a-5p
- mmu-miR-290a-5p
- mmu-miR-292a-5p
- mmu-miR-296-5p
- mmu-miR-297b-3p
- mmu-miR-298-5p
- mmu-miR-301b-3p
- mmu-miR-3065-5p
- mmu-miR-3067-5p
- mmu-miR-3082-5p
- mmu-miR-3086-3p
- mmu-miR-3089-5p
- mmu-miR-3093-5p
- mmu-miR-30a-5p
- mmu-miR-30c-5p
- mmu-miR-30e-5p
- mmu-miR-31-5p
- mmu-miR-3102-5p
- mmu-miR-3106-5p
- mmu-miR-3108-5p
- mmu-miR-324-3p
- mmu-miR-326-3p
- mmu-miR-329-3p
- mmu-miR-330-5p
- mmu-miR-335-3p
- mmu-miR-339-5p
- mmu-miR-343
- mmu-miR-3473a
- mmu-miR-3473c
- mmu-miR-3475-3p
- mmu-miR-362-3p
- mmu-miR-362-5p
- mmu-miR-363-5p
- mmu-miR-3964
- mmu-miR-425-5p
- mmu-miR-466a-3p
- mmu-miR-466b-3p
- mmu-miR-466c-3p
- mmu-miR-466d-3p
- mmu-miR-466d-5p
- mmu-miR-466e-3p
- mmu-miR-466f-3p
- mmu-miR-466h-5p
- mmu-miR-466i-5p
- mmu-miR-466j
- mmu-miR-466k
- mmu-miR-466l-5p
- mmu-miR-466m-5p
- mmu-miR-466n-3p
- mmu-miR-466n-5p
- mmu-miR-466p-3p
- mmu-miR-466q
- mmu-miR-467f
- mmu-miR-467g
- mmu-miR-470-5p
- mmu-miR-490-3p
- mmu-miR-493-3p
- mmu-miR-5101
- mmu-miR-5114
- mmu-miR-5119
- mmu-miR-5133
- mmu-miR-5135
- mmu-miR-541-5p
- mmu-miR-546
- mmu-miR-665-3p
- mmu-miR-669c-3p
- mmu-miR-669f-3p
- mmu-miR-669m-3p
- mmu-miR-669m-5p
- mmu-miR-669n
- mmu-miR-692
- mmu-miR-706
- mmu-miR-709
- mmu-miR-741-3p
- mmu-miR-7a-5p
- mmu-miR-7b-5p
- mmu-miR-882
- mmu-miR-883a-3p
- mmu-miR-883a-5p
- mmu-miR-883b-3p
- mmu-miR-98-5p

microRNA set: positive regulation of mitotic cell cycle (GO:0045931)
